Organism: Sus scrofa
Source: Gene Ontology annotations
Aspect: biological process
Evidence codes: IBA biological aspect of ancestor; IEA electronic annotation

Genes annotated directly (2):
- PRR16 (proline rich 16): involved in, IBA; IEA
- EDN1 (endothelin 1): involved in, IEA

GO term: positive regulation of cell size
Any process that increases cell size.
Identifier: GO:0045793
Synonyms: up regulation of cell size; up-regulation of cell size; upregulation of cell size
Parent terms: is a regulation of cell size
